Gene set: protein phosphatase regulator activity (GO:0019888)
Species: Caenorhabditis elegans
Database: WormEnrichr library GO Molecular Function AutoRIF Predicted zscore
Set type: genes predicted for the term from their co-expression with genes already linked to it

Genes (199):
aakg-1 adm-2 aka-1 akap-1 apc-17 atf-7 attf-3 B0511.12 bltp-2 C09D4.4 C32D5.10 C50B6.3 ced-1 ced-5 chc-1 clk-2 clr-1 cmtr-1 crml-1 cyld-1 daf-1 daf-2 daf-4 dagl-2 depd-5
dgk-4 dhc-1 dhhc-8 dip-2 dkf-2 dock-11 eel-1 efr-3 egl-27 egl-4 ehbp-1 epg-5 F28C1.3 F41H10.3 F45F2.10 F53C11.5 F54B3.1 F55A12.5 F56C9.10 fnip-2 gap-3 gei-17 gei-8 gex-3 gldi-3
gls-1 grk-1 hecd-1 hmp-2 hpo-11 hum-1 ikke-1 ing-3 ints-1 ints-2 ipla-2 ipla-6 K10C3.4 kin-18 kin-4 lat-1 let-363 let-526 let-711 let-765 lin-59 lpd-3 lst-6 M01B12.4 M02E1.1
M03C11.3 maco-1 magi-1 mask-1 mbk-2 met-2 mig-38 mnk-1 mrck-1 mtm-10 mtm-3 mtm-6 nca-2 nhl-2 nhr-138 nhr-20 nhr-4 nhr-66 nhr-71 npp-12 npp-14 nsf-1 nte-1 num-1 osm-1
osm-3 pac-1 pad-1 par-3 pde-2 pde-3 pdzd-8 phka-1 phkb-1 pho-5 pifk-1A pis-1 pkc-1 plc-1 pld-1 plst-1 plx-1 pmr-1 pqn-87 psme-4 ptc-1 R04E5.8 R06F6.8 rabx-5 rbc-1
rbc-2 ric-7 rict-1 rig-4 rin-1 rpm-1 rrf-3 rskn-1 sax-2 sax-7 scpr-1 sec-5 sel-2 sel-5 set-16 skn-1 sma-9 smg-1 snf-6 snx-13 snx-27 spk-1 sqv-5 ssl-1 sup-17
sur-2 T04C9.1 T05H10.1 T10D4.6 T11G6.5 T24B8.7 T28B11.1 tag-77 tat-5 tbc-8 tbc-9 ten-1 tftc-1 tol-1 trcs-2 trk-1 trpp-8 trpp-9 trr-1 ttc-7 uba-1 ubr-4 ulp-4 unc-16 unc-26
unc-40 unc-71 unc-73 unc-79 vab-1 vps-11 vps-13D vps-35 vps-50 wdfy-3 wdr-20 wnk-1 Y50D7A.8 Y57G11C.18 Y60A3A.11 Y71G10AR.4 Y75B8A.13 zer-1 zfp-1 ZK524.4 ZK688.5 ztf-17 zyg-11 zyg-9
